Organism: Homo sapiens
Source: Gene Ontology annotations
Aspect: cellular component
Evidence codes: IEA electronic annotation; ISS sequence or structural similarity

Genes annotated directly (1):
- DES (desmin): located in, ISS; IEA

Genes annotated directly: is active in, IEA (4):
- GRM6 (glutamate metabotropic receptor 6)
- GNB5 (G protein subunit beta 5)
- RGS7 (regulator of G protein signaling 7)
- LRIT3 (leucine rich repeat, Ig-like and transmembrane domains 3)

Genes annotated directly: located in, IEA (4):
- PKP2 (plakophilin 2)
- RAB8B (RAB8B, member RAS oncogene family)
- RDX (radixin)
- SLC32A1 (solute carrier family 32 member 1)

Further genes annotated to more specific terms (1):
- PI4K2A (phosphatidylinositol 4-kinase type 2 alpha)

GO term: cell tip
The region at the end of the longest axis of a cylindrical or elongated cell.
Identifier: GO:0051286
Synonyms: cell end
Parent terms: is a cell pole
Child terms with annotated genes: growing cell tip (2)
